# Mesenteric venous thrombosis

Organism: Homo sapiens
Source: Human Phenotype Ontology gene annotations

A clot that obstructs blood flow in a mesenteric vein (the superior and the inferior mesenteric vein drain blood from the small and large intestine).

Genes with this phenotype in their diseases (3):
- EPAS1 (endothelial PAS domain protein 1): erythrocytosis, familial, 4 (OMIM:611783, 1/5)
- PIGA (phosphatidylinositol glycan anchor biosynthesis class A): Paroxysmal nocturnal hemoglobinuria (ORPHA:447, occasional)
- SERPINC1 (serpin family C member 1): Hereditary thrombophilia due to congenital antithrombin deficiency (ORPHA:82, occasional)

Identifier: HP:0030248
Synonyms: Blood clot in mesentertic vein
Parent terms: is a Splanchnic vein thrombosis
